Organism: Danio rerio
Source: ZFIN single-gene phenotypes, by affected structure or process
Aspect: zebrafish anatomy

Genes whose perturbation gives this phenotype (9):
- col4a5 (collagen type IV alpha 5 chain): (disorganized) col4a5<s510/s510>; s311tTg; s314tTg ZDB-PUB-071118-25
- cyfip2 (cytoplasmic FMR1 interacting protein 2): (composition) cyfip2<tr230b/tr230b> ZDB-PUB-970210-36
- ext2 (exostosin glycosyltransferase 2): (structure) ext2<tw25e/tw25e> ZDB-PUB-970210-35; (structure) ext2<tf205/tf205> ZDB-PUB-970210-35; (structure) ext2<to273b/to273b> ZDB-PUB-970210-35
- extl3 (exostosin like glycosyltransferase 3): (structure) extl3<tm70g/tm70g> ZDB-PUB-970210-35; (structure) extl3<tm317c/tm317c> ZDB-PUB-970210-35; (structure) extl3<tw24/tw24> ZDB-PUB-970210-35; 5 more
- hepacama (hepatic and glial cell adhesion molecule a): (absent) hepacama<bcn1/bcn1> ZDB-PUB-191123-3
- mich: (morphology) mich<s314> ZDB-PUB-051207-7
- slc35b2 (solute carrier family 35 member B2): (structure) slc35b2<to216z/to216z> ZDB-PUB-970210-35
- slit2 (slit homolog 2 (Drosophila)): (axon disorganized) WT + MO1-slit2 ZDB-PUB-210519-6
- tnr (tenascin R (restrictin, janusin)): (branchiness) WT + MO1-tnr ZDB-PUB-030721-6

Further genes annotated to more specific terms (4):
gdf6a, abhd12, woe, pcdh19

Phenotype: optic tract
Diencephalic white matter (tract) which is comprised of retinal ganglion cell axons after which they have passed through the optic chiasm.
Identifier: ZFA:0000252
Synonyms: optic tracts; tractus opticus
Parent terms: is a diencephalic white matter
Child terms with annotated genes: dorsomedial optic tract (5); ventrolateral optic tract (1); retinotectal tract (2)
